DNA replication (GO:0006260)
Caenorhabditis elegans, WormEnrichr library GO Biological Process GeneRIF

Set type: genes linked to the term through PubMed papers that mention both

Genes (13):
dpl-1, spr-5, apx-1, fncm-1, top-2, gsk-3, ubxn-3, fcd-2, polq-1, cul-2, cyb-3, lem-3, wrn-1
